GO term: cardiac muscle atrophy
Species: Drosophila melanogaster
Database: Gene Ontology annotations
Description: A process, occurring in the heart, in which a decrease in cell mass and then in heart size occurs due to shrinking of the individual cells. The shrinkage is caused by protein degradation.
Identifier: GO:0014899
Parent terms: is a cardiac muscle adaptation; is a striated muscle atrophy
Aspect: biological process
Evidence codes: IMP mutant phenotype

Genes annotated directly (1):
- Mp (Multiplexin): involved in, IMP PMID:23454281
